PMC3102668-pone.0019774.s021.xls-LT2 Vs LT1-down Regulation-Human Gene
Homo sapiens, Enrichr library Rummagene signatures

Study: PMC3102668
Set type: gene sets mined from supplementary tables of open-access papers
Resource: https://rummagene.com/

Labelled down (61):
UCHL1, SCARB1, CALM1, ATP1A2, CNTN1, UBE2L5, PLAT, RDH11, HDAC2, ATP5F1A, PSMD4, SLC25A5, BMP4, PPP1R14A, ID2, RPN1, CYP11A1, CYP51A1, UBE2L3, VTA1, PLTP, APP, PSD, HERC1, APOE,
MAGED1, RPS20, PPP2CA, NEFL, PTH1R, CHST14, CADM3, ACYP1, SNCA, YWHAH, HSD17B4, FMO1, PPP2R2B, AHCY, CXCL12, HSD3B1, SCD, RUNX1T1, LIPA, ACLY, RAD23B, NDUFV2, ATP6V1H, NEO1, GGT7,
TNC, LTA4H, ARPC3, ARG2, PPP2R1A, HSD3B2, STMN1, H2AZ1, MAOA, GMPR2, CPE
